Organism: Rattus norvegicus
Source: miEAA, GO Annotations indirect mature

microRNAs (1):
rno-miR-155-5p

microRNA set: angiotensin type I receptor activity (GO:0001596)
